regulation of b cell receptor signaling pathway
Homo sapiens, Harmonizome dataset GO Biological Process Annotations

Any process that modulates the frequency, rate or extent of signaling pathways initiated by the cross-linking of an antigen receptor on a B cell. (Gene Ontology, GO_0050855)

Link: http://amigo.geneontology.org/amigo/term/GO:0050855
Set type: biological process
Association: gene-biological process associations from curated gene annotations
Measurement: association by literature curation

Genes (12):
CD300A, CMTM3, FCRL5, GCSAM, LPXN, LYN, NFAM1, PLCL2, PRKCB, PRKCH, PTPN22, PTPN6
